# Dd4 neuroblast

Organism: Drosophila melanogaster
Source: Alliance of Genome Resources curated wild-type expression

Neuroblast 4 of the dorsal deutocerebrum. It displays serial homology to NB4-4 (Urbach et al., 2016). It delaminates in late embryonic stage 11 (Urbach et al., 2016).

Genes expressed here (1):
- tll (tailless): (embryonic stage 10, in situ reporter) PMID:12835380

Identifier: FBbt:00005950
Parent terms: is a dorsal deutocerebral neuroblast
